RECOMBINANT INTERLEUKIN-2
Homo sapiens, Harmonizome dataset DGIdb Drug Targets 2026

Link: https://dgidb.org/results?searchType=drug&searchTerms=RECOMBINANT INTERLEUKIN-2
Set type: drug
Association: protein-drug associations by data aggregation and curation
Measurement: association by data aggregation

Genes (27):
TNFAIP1, CD244, SOCS1, ILF3, STAT4, PRF1, VIM, CD2, FCGR2B, CD28, NOP2, CBL, FCGR3B, VIPR1, CD40LG, IL2RG, FYN, TG, IL2RB, FCGR3A, IL2RA, MMP2, TYK2, MAPK14, PIK3CB,
PIK3CG, PIK3CA
